Organism: Gallus gallus
Source: Gene Ontology annotations
Aspect: molecular function
Evidence codes: EXP inferred from experiment; IBA biological aspect of ancestor; IEA electronic annotation; ISS sequence or structural similarity

Genes annotated directly (4):
- P4HA1 (prolyl 4-hydroxylase subunit alpha 1): enables, IEA; ISS; IBA
- P4HA2 (prolyl 4-hydroxylase subunit alpha 2): enables, EXP PMID:9211872; IEA; IBA
- P4HA3 (prolyl 4-hydroxylase subunit alpha 3): enables, IEA; IBA
- P4HB (prolyl 4-hydroxylase subunit beta): contributes to, IEA

GO term: procollagen-proline 4-dioxygenase activity
Catalysis of the reaction: procollagen L-proline + 2-oxoglutarate + O2 = procollagen trans-4-hydroxy-L-proline + succinate + CO2.
Identifier: GO:0004656
Synonyms: procollagen-proline,2-oxoglutarate-4-dioxygenase activity
Parent terms: is a procollagen-proline dioxygenase activity; is a peptidyl-proline 4-dioxygenase activity
